Organism: Danio rerio
Source: Alliance of Genome Resources disease annotations
Evidence codes: IEA electronic annotation

Associated genes (1):
- cdh11 (cadherin 11, type 2, OB-cadherin (osteoblast)): implicated via orthology, IEA based on CDH11 (Hsa)

Disease: Teebi hypertelorism syndrome 2
A Teebi hypertelorism syndrome that has material basis in mutation in heterozygous mutation in the CDH11 gene on chromosome 16q21.
Identifier: DOID:0081074
Synonyms: TBHS2
Parent terms: is a Teebi hypertelorism syndrome
